Set: PMC2810662-gb-2009-10-11-r121-S6.XLSX-Sheet2-SP3 SP3
Species: Homo sapiens
Database: Enrichr library Rummagene transcription factors
Study: PMC2810662
Set type: gene sets mined from supplementary tables of open-access papers
Resource: https://rummagene.com/

Genes (11):
BCL6, BRCA1, E2F1, E2F2, ETS1, HOXA9, IRF8, JUN, MAFB, RARG, SNAI3
